Gene list: GOBP_REGULATION_OF_ENDOSOME_ORGANIZATION
Species: Homo sapiens
Database: MSigDB 2026.2.Hs, GO biological process
Description: regulation of endosome organization
Exact source: GO:1904978

Members (7):
TOM1 SYNJ1 PRKN RAB7A PLD3 SCARB2 PLD4
